# Macula Densa Epithelial cell - Kidney

Organism: Homo sapiens
Source: Enrichr library HuBMAP ASCTplusB augmented 2022
Set type: marker genes of a cell type
Resource: https://hubmapconsortium.github.io/ccf-asct-reporter/

Genes (103):
- UPP2 (uridine phosphorylase 2)
- PCK1 (phosphoenolpyruvate carboxykinase 1)
- SLC3A1 (solute carrier family 3 member 1)
- FBP1 (fructose-bisphosphatase 1)
- CWH43 (cell wall biogenesis 43 C-terminal homolog)
- SMIM24 (small integral membrane protein 24)
- ATP6V0A4 (ATPase H+ transporting V0 subunit a4)
- SLC13A2 (solute carrier family 13 member 2)
- SLC22A8 (solute carrier family 22 member 8)
- FOXI1 (forkhead box I1)
- ABCA6 (ATP binding cassette subfamily A member 6)
- SLC28A1 (solute carrier family 28 member 1)
- MYL3 (myosin light chain 3)
- SLC12A3 (solute carrier family 12 member 3)
- IYD (iodotyrosine deiodinase)
- CLRN3 (clarin 3)
- CLDN8 (claudin 8)
- CYP4A11 (cytochrome P450 family 4 subfamily A member 11)
- GATM (glycine amidinotransferase)
- UMOD (uromodulin)
- CNDP1 (carnosine dipeptidase 1)
- CLDN16 (claudin 16)
- ALDOB (aldolase, fructose-bisphosphate B)
- GIPC2 (GIPC PDZ domain containing family member 2)
- NUGGC (nuclear GTPase, germinal center associated)
- PIK3C2G (phosphatidylinositol-4-phosphate 3-kinase catalytic subunit type 2 gamma)
- CLDN10 (claudin 10)
- SLC22A6 (solute carrier family 22 member 6)
- EPCIP (exosomal polycystin 1 interacting protein)
- HAO2 (hydroxyacid oxidase 2)
- CUBN (cubilin)
- CA10 (carbonic anhydrase 10 (inactive))
- UGT2A3 (UDP glucuronosyltransferase family 2 member A3)
- TMEM52B (transmembrane protein 52B)
- GBA3 (glucosylceramidase beta 3 (gene/pseudogene))
- CCDC200 (coiled-coil domain containing 200)
- TMEM207 (transmembrane protein 207)
- SLC9A4 (solute carrier family 9 member A4)
- GJB1 (gap junction protein beta 1)
- PDZK1 (PDZ domain containing 1)
- SGK2 (serum/glucocorticoid regulated kinase 2)
- CLCNKA (chloride voltage-gated channel Ka)
- TSPAN8 (tetraspanin 8)
- TINAG (tubulointerstitial nephritis antigen)
- AOC1 (amine oxidase copper containing 1)
- BHMT (betaine--homocysteine S-methyltransferase)
- KNG1 (kininogen 1)
- ROBO2 (roundabout guidance receptor 2)
- BLNK (B cell linker)
- RP11-231P20.2
- TFAP2B (transcription factor AP-2 beta)
- BBOX1 (gamma-butyrobetaine hydroxylase 1)
- SERPINA5 (serpin family A member 5)
- SCNN1G (sodium channel epithelial 1 subunit gamma)
- TMEM72 (transmembrane protein 72)
- SUCNR1 (succinate receptor 1)
- PKHD1 (PKHD1 ciliary IPT domain containing fibrocystin/polyductin)
- AGXT2 (alanine--glyoxylate aminotransferase 2)
- LRRC19 (leucine rich repeat containing 19)
- ANKS4B (ankyrin repeat and sterile alpha motif domain containing 4B)
- KL (klotho)
- TRPM3 (transient receptor potential cation channel subfamily M member 3)
- CASR (calcium sensing receptor)
- DDC (dopa decarboxylase)
- NOS1 (nitric oxide synthase 1)
- CLDN19 (claudin 19)
- CLNK (cytokine dependent hematopoietic cell linker)
- TMEM174 (transmembrane protein 174)
- TMEM213 (transmembrane protein 213)
- SLC13A1 (solute carrier family 13 member 1)
- BSND (barttin CLCNK type accessory subunit beta)
- FGL2 (fibrinogen like 2)
- PTGER3 (prostaglandin E receptor 3)
- XPNPEP2 (X-prolyl aminopeptidase 2)
- HNF4A (hepatocyte nuclear factor 4 alpha)
- RORC (RAR related orphan receptor C)
- F11 (coagulation factor XI)
- GGT6 (gamma-glutamyltransferase 6)
- SLC12A1 (solute carrier family 12 member 1)
- SLC22A2 (solute carrier family 22 member 2)
- ACMSD (aminocarboxymuconate semialdehyde decarboxylase)
- ACSM2A (acyl-CoA synthetase medium chain family member 2A)
- NOX4 (NADPH oxidase 4)
- SLC34A1 (solute carrier family 34 member 1)
- KCNJ1 (potassium inwardly rectifying channel subfamily J member 1)
- SLC6A19 (solute carrier family 6 member 19)
- MUC15 (mucin 15, cell surface associated)
- DEFB1 (defensin beta 1)
- CALB1 (calbindin 1)
- TMEM176A (transmembrane protein 176A)
- AQP2 (aquaporin 2)
- AGBL4 (AGBL carboxypeptidase 4)
- PAH (phenylalanine hydroxylase)
- PRODH2 (proline dehydrogenase 2)
- HPN (hepsin)
- IRX2 (iroquois homeobox 2)
- PDE1A (phosphodiesterase 1A)
- HMGCS2 (3-hydroxy-3-methylglutaryl-CoA synthase 2)
- DMGDH (dimethylglycine dehydrogenase)
- DPYS (dihydropyrimidinase)
- CDH16 (cadherin 16)
- WDR72 (WD repeat domain 72)
- ERP27 (endoplasmic reticulum protein 27)
